KYM1 SOFT TISSUE
Homo sapiens, Enrichr library Cancer Cell Line Encyclopedia

Set type: genes highly expressed in a cancer cell line relative to other lines
Resource: https://portals.broadinstitute.org/ccle/home

Genes (388):
LOC100507462, CALCRL, ZNF488, WDR44, SEC23A, PCDHGB7, GPBAR1, FGF8, CASP12, TLX1, KCNMA1, CIMIP6, ACACB, PCDHAC1, CACNG8, RERG, S1PR1, RTBDN, TLE6, SNAI1, HAND2-AS1, TTC23L, CD36, WNT2, FGF20,
ANKEF1, SEMA3E, KCNK2, LONRF2, LOC285205, DNAAF11, PYGM, RHOBTB2, SLC1A3, CACNG7, MYLK4, LOC100505978, CADM2, WNT6, TYRP1, PPP1R12B, MEOX1, KIF19, PROK1, ITGA8, KIFAP3, SCN3A, LOC100507266, ATP6V0D2, TGFB3,
AGFG2, B4GALNT4, LOC339524, HTN1, SALL4, LOC100505659, APOE, SLF2, TRDN, LOC100507594, THSD4, PRTG, SSTR5, MEOX2, LOC401134, COL11A1, CDH12, STAB2, LOC158376, HOXC11, RGS1, WT1, HGF, WFDC10A, ADIG,
LOC100507106, GLI1, LCA5, EDARADD, SAMD15, AQP4, A1BG-AS1, LOC729420, RPE65, STX18, UTS2B, KLHDC8A, PRAC1, TBX2, GNAT3, GPR162, TRMT11, UNC13A, CYP26A1, CA14, LOC100506247, RAX2, LINC00158, PNOC, LRP8,
WIF1, TEX101, CDKL2, IREB2, EPHA5, HPGD, LOC100506790, ODAM, RGS13, GRIA4, FOXI1, HOXD12, RMST, REPS2, GNG3, PTCH1, RSPO3, RIPOR3, CHRNA3, NOX3, BRINP3, TRIM55, APAF1, ARL4D, PABPC4L,
MYPN, LOC284576, RIPK1, SEMA4F, GPHA2, PBX2, VTN, NMUR1, LOC283038, FABP4, MCHR1, MDGA2, PDE5A, ENAM, LOC100506154, LOC100507024, STX1B, PIERCE1, COLEC12, FREY1, LILRB5, ART4, TTLL2, F2RL2, HAND2,
DGKB, NR2F1, MYO3B, LOC645722, CNTN4, HAPLN1, SLC45A1, FREM1, TSPEAR-AS1, PDGFRL, CFAP91, LOC100652965, SMTNL1, HS2ST1, CSN3, CNIH3, IDI2, LOC100505491, ATP13A2, AMOTL1, FAM43B, LOC100506553, CDC42EP4, C1QC, LRRN4,
CTXN1, PREPL, SCN2A, LINC00311, LMNTD2, ZAP70, AMER1, ERCC6L2-AS1, MYRFL, LRFN5, LOC100652824, LOC729506, STATH, GATA4, CAPN11, IAPP, STXBP5, SLC2A2, SORBS1, LHX1, CD177, CSN2, SLC5A3, CNTNAP4, GASK1B,
HOXC8, PMP2, KNCN, C16orf82, LOC151658, KTN1, LOC100505576, LOC554201, ABCA8, WRNIP1, ANOS1, SLC4A9, NR2E3, FLJ30679, TSPYL1, ZNF541, PKDCC, CFTR, CDH7, FRMD4B, RSPH9, LHX2, TBC1D32, RTN4RL1, LOC100506851,
RIC8B, ZNF385D, CA11, PCDH9, PTPRD, ANKRD34A, FBXO8, GLI2, CUBN, MEG3, ARHGAP28, BCO2, TAC4, CPED1, FBXW7, APRG1, CCDC146, GARIN4, LOXL3, MTUS2, CARMIL3, LYZL4, LOC440132, LOC100287482, RANBP3L,
SLC25A18, ACP4, CABP1, SCARA5, NR5A2, FRMD8, ZNF876P, WDR17, LOC646576, CAPS2, JPH3, DNAH10, SALL2, ISLR, OR1F1, LINC00482, KCNE1, CECR7, KCNMB4, TMX4, EGFEM1P, LOC100507257, LIX1, ASZ1, TEK,
CCNYL2, NOVA1, AMDHD1, DLX2, TCF24, ACSL3, LOC645355, TGM3, ALS2, LOC157627, ALKAL2, SMCO3, TMEM132E, ASB4, SPINK6, SNORD8, LOC149134, POSTN, CRISP3, MGARP, SYNPO, ENPP7, SEMA4G, PDE7B, TRIML1,
LINC01599, LRP1B, LMOD3, LOC286178, CACNG6, HUS1B, MGP, KLHDC10, NPY6RP, SCN9A, LAMB4, C14orf180, PRB1, GAS6-DT, LINC02905, LILRA4, FAM110B, CPA2, MYOT, LINC00523, PAX2, NXPH2, SNORD114-3, LOC692247, STRA6,
HTN3, GLIS1, RGS5, LRRTM4, CDH10, LOC440704, SERPINB9, DACH1, NPTX1, LOC100507226, CACNB1, DNM3OS, UNC5C, CORO2A, RTP5, LOC100288198, HAPLN2, FGF14, OTUD3, MYH15, AMBN, PWWP2A, CYB5B, LOC344595, PAK5,
NPR1, HHIPL2, ARHGEF3, PSAPL1, XAGE3, ABCC12, GPR15, CALY, ADORA1, TLE2, FDCSP, CSMD3, DIPK2A, CCDC8, LUZP2, CHRNB3, LMO4, RFX6, ZNF154, SSC5D, HHIP, STXBP5L, CCDC89, LOC728537, FATE1,
LOC728606, CBR4, TSPYL2, LOC100506748, MMRN1, TCEAL7, ERO1B, RPL23AP32, LOC100506388, LRTM2, NYAP1, AMELY, LOC100506599
